# down 7min cross-link ZAP-70 null vs reconstituted Jurkat (Human) [19605366]

Organism: Homo sapiens
Source: Enrichr library SILAC Phosphoproteomics
Set type: proteins whose phosphorylation changes after a perturbation
Resource: http://amp.pharm.mssm.edu/lib/keacommandline.jsp

Genes (50):
ACLY, ACTR10, ARHGAP35, ATP1A1, BDH1, C9orf78, CD247, CD3D, CD3E, CD3G, CD5, CD84, CRKL, DOK2, DPYSL2, DRF1, EEF1A1, EIF3M, EPHA3, ERBIN, FLNB, G6PD, GSK3B, HNRNPH3, HSPC091,
ITGB1, ITK, ITSN2, LAT, LDHA, LNPEP, LPXN, MAPK1, MAPK3, MTMR10, PARD3, PGAM1, PIK3CB, PLCG2, RCC2, SHC1, SIT1, SLAMF6, STK4, TAMALIN, TFRC, TUBB, TXNRD1, WAS, ZAP70

Study: PMID:19605366
